Organism: Drosophila melanogaster
Source: Alliance of Genome Resources curated wild-type expression

Genes expressed here (17):
- dpr17 (defective proboscis extension response 17): (adult stage, in situ reporter) PMID:30714901
- DIP-theta (Dpr-interacting protein theta): (adult stage, in situ reporter) PMID:30714901
- dpr12 (defective proboscis extension response 12): (adult stage, in situ reporter) PMID:30714901
- dpr3 (defective proboscis extension response 3): (adult stage, in situ reporter) PMID:30714901
- dpr11 (defective proboscis extension response 11): (adult stage, in situ reporter) PMID:30714901
- dpr13 (defective proboscis extension response 13): (adult stage, in situ reporter) PMID:30714901
- DIP-zeta (Dpr-interacting protein zeta): (adult stage, in situ reporter) PMID:30714901
- dpr15 (defective proboscis extension response 15): (adult stage, in situ reporter) PMID:30714901
- dpr9 (defective proboscis extension response 9): (adult stage, in situ reporter) PMID:30714901
- VGlut (Vesicular glutamate transporter): (pharate adult stage P15(ii), in situ reporter) PMID:30714901; (pharate adult stage P12(i), in situ reporter) PMID:30714901; 15 more
- DIP-gamma (Dpr-interacting protein gamma): (adult stage, in situ reporter) PMID:30714901
- dpr7 (defective proboscis extension response 7): (adult stage, in situ reporter) PMID:30714901
- DIP-beta (Dpr-interacting protein beta): (adult stage, in situ reporter) PMID:30714901
- dpr5 (defective proboscis extension response 5): (adult stage, in situ reporter) PMID:30714901
- hkb (huckebein): (adult stage, in situ reporter) PMID:30714901
- DIP-delta (Dpr-interacting protein delta): (adult stage, in situ reporter) PMID:30714901
- DIP-epsilon (Dpr-interacting protein epsilon): (adult stage, in situ reporter) PMID:30714901

Further genes annotated to more specific terms (3):
DIP-alpha, shot, shakB

Structure: leg muscle motor neuron
Any motor neuron (FBbt:00005123) that sends synaptic output to some muscle cell of adult leg muscle (FBbt:00053106).
Identifier: FBbt:00049568
Parent terms: is a adult motor neuron; is a adult VNC neuron
Child terms with annotated genes: mesothoracic leg muscle motor neuron (2); pretarsal depressor muscle motor neuron (1); tarsal depressor muscle motor neuron (1); extracoxal trochanter depressor muscle motor neuron (2)
